ICD10:C22
Homo sapiens, DISEASES (Jensen lab), knowledge channel; confidence from 1 to 5

Genes annotated directly: confidence 5, MedlinePlus (34):
- ARAF (A-Raf proto-oncogene, serine/threonine kinase)
- ARID1A (AT-rich interaction domain 1A)
- BAP1 (BRCA1 associated deubiquitinase 1)
- BRAF (B-Raf proto-oncogene, serine/threonine kinase)
- BRCA1 (BRCA1 DNA repair associated)
- BRCA2 (BRCA2 DNA repair associated)
- CDK6 (cyclin dependent kinase 6)
- EGFR (epidermal growth factor receptor)
- ERBB3 (erb-b2 receptor tyrosine kinase 3)
- FGFR2 (fibroblast growth factor receptor 2)
- GNAS (GNAS complex locus)
- IDH1 (isocitrate dehydrogenase (NADP(+)) 1)
- IDH2 (isocitrate dehydrogenase (NADP(+)) 2)
- KMT2C (lysine methyltransferase 2C)
- KRAS (KRas proto-oncogene, GTPase)
- LAMA2 (laminin subunit alpha 2)
- MET (MET proto-oncogene, receptor tyrosine kinase)
- NDC80 (NDC80 kinetochore complex component)
- NF1 (neurofibromin 1)
- NRAS (NRAS proto-oncogene, GTPase)
- PBRM1 (polybromo 1)
- PCDHA13 (protocadherin alpha 13)
- PEG3 (paternally expressed 3)
- PIK3CA (phosphatidylinositol-4,5-bisphosphate 3-kinase catalytic subunit alpha)
- PTEN (phosphatase and tensin homolog)
- PTPN3 (protein tyrosine phosphatase non-receptor type 3)
- RADIL (Rap associating with DIL domain)
- RB1 (RB transcriptional corepressor 1)
- RNF43 (ring finger protein 43)
- ROBO2 (roundabout guidance receptor 2)
- SMAD4 (SMAD family member 4)
- TERT (telomerase reverse transcriptase)
- TP53 (tumor protein p53)
- TSC1 (TSC complex subunit 1)
